# Sepiapterin Reductase Deficiency

Organism: Homo sapiens
Source: PathWhiz, Enrichment Map gene sets

Genes (8):
AKR1B1 CBR1 DHFR GCH1 GCHFR PTS QDPR SPR

Identifier: PW000467
